# TORC1 complex

Organism: Bos taurus
Source: Gene Ontology annotations
Aspect: cellular component
Evidence codes: IBA biological aspect of ancestor; IEA electronic annotation

A protein complex that contains at least TOR (target of rapamycin) and Raptor (regulatory-associated protein of TOR), or orthologs of, in complex with other signaling components. Mediates the phosphorylation and activation of S6K. In Saccharomyces, the complex contains Kog1p, Lst8p, Tco89p, and either Tor1p or Tor2p.

Genes annotated directly (5):
- RPTOR (regulatory associated protein of MTOR complex 1): part of, IEA; IBA
- LARP1 (La ribonucleoprotein 1, translational regulator): colocalizes with, IEA
- AKT1S1 (AKT1 substrate 1): part of, IEA
- MLST8 (MTOR associated protein, LST8 homolog): part of, IEA; IBA
- MTOR (mechanistic target of rapamycin kinase): part of, IEA

Identifier: GO:0031931
Synonyms: nutrient sensitive complex; rapamycin and nutrient-sensitive TOR complex; TOR complex 1; TORC 1 complex; TORC1
Parent terms: is a TOR complex
